# trichohepatoenteric syndrome 2

Organism: Rattus norvegicus
Source: Rat Genome Database disease ontology annotations
Evidence codes: ISO sequence orthology

A trichohepatoenteric syndrome that has material basis in homozygous or compound heterozygous mutation in the SKIV2L gene on chromosome 6p21.33.

Genes annotated directly (1):
- Skic2 (SKI2 subunit of superkiller complex): ISO from OMIM; ISO from ClinVar PMID:16199547

Identifier: DOID:0111416
Synonyms: SKIC2 & SKIV2L-RELATED DISORDERS; SKIC2-RELATED CONDITION; THES2
Parent terms: is a trichohepatoenteric syndrome
